Synaptic term: integral component of presynaptic endosome membrane
Species: Homo sapiens
Database: SynGO expert annotations, shown on human orthologs
Identifier: GO:0099067
Parent terms: under presynaptic endosome membrane

Genes annotated directly (2):
- VAMP4 (vesicle associated membrane protein 4): (Intact tissue, Antibody, Electron Microscopy, Confocal) PMID 22406549
- VTI1B (vesicle transport through interaction with t-SNAREs 1B): (Intact tissue, Antibody, Biochemical fractionation, Western blot) PMID 10908612
